Organism: Homo sapiens
Source: Harmonizome dataset PFOCR Pathway Figure Associations 2024
Set type: pathway
Association: protein-pathway associations extracted from figures in published literature
Measurement: association by literature curation

Genes (12):
- GRB2 (growth factor receptor bound protein 2)
- IGF1 (insulin like growth factor 1)
- IGF1R (insulin like growth factor 1 receptor)
- IGF2 (insulin like growth factor 2)
- IGF2R (insulin like growth factor 2 receptor)
- IGFBP1 (insulin like growth factor binding protein 1)
- IGFBP2 (insulin like growth factor binding protein 2)
- IGFBP3 (insulin like growth factor binding protein 3)
- IGFBP4 (insulin like growth factor binding protein 4)
- IGFBP5 (insulin like growth factor binding protein 5)
- IGFBP6 (insulin like growth factor binding protein 6)
- IRS1 (insulin receptor substrate 1)

Gene set: PMC2934757__F1a
Defining the pathway to insulin-like growth factor system targeting in cancer (Pathway Figure Optical Character Recognition, )
Study: PMC2934757
Link: https://pfocr.wikipathways.org/figures/PMC2934757__F1a.html
